RNA polymerase II-specific DNA-binding transcription factor binding
Caenorhabditis elegans, Gene Ontology annotations

Binding to a sequence-specific DNA binding RNA polymerase II transcription factor, any of the factors that interact selectively and non-covalently with a specific DNA sequence in order to modulate transcription.

Identifier: GO:0061629
Synonyms: RNA polymerase II sequence-specific DNA binding transcription factor binding; RNA polymerase II sequence-specific DNA-binding transcription factor binding
Parent terms: is a DNA-binding transcription factor binding
Child terms with annotated genes: nuclear receptor binding (7); STAT family protein binding (1)
Aspect: molecular function
Evidence codes: IEA electronic annotation; IPI physical interaction; ISS sequence or structural similarity

Genes annotated directly (51):
- wdr-23 (DDB1- and CUL4-associated factor 11 homolog): enables, IPI with skn-1 PMID:19273594
- ham-3 (SWI/SNF chromatin-remodeling accessory subunit 1): enables, ISS
- hda-4 (Histone deacetylase 4): enables, IPI with mef-2 PMID:12054517
- jun-1 (BZIP domain-containing protein;Transcription factor jun-1): enables, IPI with fos-1 PMID:17942488
- glp-1 (glp-1/Notch intracellular domain): enables, IPI with lag-1 PMID:9003776; IEA
- rad-54.L2 (Helicase ARIP4;Helicase ATP-binding domain-containing protein): enables, IPI with lin-1 PMID:25567989
- mec-3 (Mechanosensory protein 3): enables, IPI with unc-86 PMID:10899123; IPI with unc-86 PMID:7664734
- hsp-4 (Endoplasmic reticulum chaperone BiP homolog;Heat shock 70 kDa protein D): enables, IPI with skn-1 PMID:24068940
- swsn-2.2 (SWI/SNF chromatin-remodeling accessory subunit 2): enables, ISS
- elt-3 (Transcription factor elt-3): enables, IPI with skn-1 PMID:28600327
- dpl-1 (Transcription factor dpl-1): enables, IPI with efl-1 PMID:11463372
- unc-37 (Transcription factor unc-37): enables, IPI with cog-1 PMID:20431118
- ulp-4 (Ubiquitin-like protease 4): enables, IPI with atfs-1 PMID:30642431
- ahr-1 (Aryl hydrocarbon receptor protein 1): enables, IPI with aha-1 PMID:19632181
- sys-1 (Beta-catenin homolog sys-1): enables, IPI with pop-1 PMID:15935762
- hlh-15 (Helix-loop-helix protein 15): enables, IPI with hlh-2 PMID:19632181
- ctbp-1 (C-terminal-binding protein 1): enables, IPI with pag-3 PMID:18005989
- egl-5 (Homeobox protein egl-5): enables, IPI with pop-1 PMID:20553900
- let-418 (Protein let-418): enables, IPI with lin-1 PMID:17466968
- fos-1 (Transcription factor fos-1): enables, IPI with jun-1 PMID:17942488
- cbp-1 (Protein cbp-1): enables, IPI with pop-1 PMID:12651889; IPI with unc-3 PMID:25790851
- lin-42 (PAS domain-containing protein;Period protein homolog lin-42): enables, IPI with daf-12 PMID:20843862
- kgb-1 (GLH-binding kinase 1): enables, IPI with fos-1 PMID:23437011
- hda-1 (Histone deacetylase 1): enables, IPI with fos-1 (has input kreg-1) PMID:23437011
- unc-86 (Transcription factor unc-86): enables, IPI with mec-3 PMID:10899123; IPI with mec-3 PMID:7664734
- wdr-5.1 (WD repeat-containing protein wdr-5.1): enables, IPI with ceh-6 PMID:25124442; IPI with sox-2 PMID:25124442
- hsp-60 (Chaperonin homolog Hsp-60, mitochondrial;Heat shock protein 60): enables, IPI with dve-1 PMID:17925224
- lin-12 (lin-12/Notch intracellular domain): enables, IPI with lag-1 PMID:15297877; IEA
- T24G10.2 (DM2 domain-containing protein): enables, ISS
- yap-1 (Yes-associated protein homolog 1): enables, IPI with egl-44 PMID:23396260
- F21A9.2 (C2H2-type domain-containing protein): enables, IEA
- egl-27 (Egg-laying defective protein 27;GATA-type domain-containing protein): enables, IPI with lin-1 PMID:25567989
- hel-1 (Spliceosome RNA helicase DDX39B homolog): enables, IPI with daf-16 PMID:26195740
- math-33 (Ubiquitin carboxyl-terminal hydrolase 7): enables, IPI with daf-16 PMID:26154057
- hcf-1 (Host cell factor homolog hcf-1): enables, IPI with daf-2 PMID:18828672
- efl-1 (E2F/DP family winged-helix DNA-binding domain-containing protein): enables, IPI with efl-1 PMID:11463372
- jnk-1 (Stress-activated protein kinase jnk-1): enables, IPI with daf-16 PMID:15767565
- pop-1 (Protein pop-1): enables, IPI with egl-5 PMID:20553900; IPI with ref-2 PMID:26073017
- ubc-9 (SUMO-conjugating enzyme UBC9): enables, IPI with tbx-2 PMID:16701625
- let-756 (Protein let-756): enables, IPI with pal-1 PMID:16672054
- gei-17 (E3 SUMO-protein ligase gei-17): enables, IPI with tbx-2 PMID:16701625
- sir-2.4 (NAD-dependent protein deacetylase sir-2.4): enables, IPI with daf-16 PMID:23028355
- egl-46 (Transcription factor egl-46): enables, IPI with egl-44 PMID:23946438; IPI with UniProtKB:Q99594 PMID:23946438; IPI with egl-44 PMID:30291162
- aha-1 (Aryl hydrocarbon receptor nuclear translocator homolog): enables, IPI with ahr-1 PMID:19632181; IPI with hif-1 PMID:19632181
- nap-1 (Nucleosome assembly protein 1-like 1): enables, IPI with daf-16 PMID:23255046
- bar-1 (Beta-catenin/armadillo-related protein 1): enables, IPI with pop-1 PMID:10952315; IPI with daf-16 (part of cellular response to oxidative stress) PMID:15905404; IPI with pop-1 PMID:15935762
- egl-44 (TEA domain-containing protein;Transcription enhancer factor-like protein egl-44): enables, IPI with egl-46 PMID:23946438; IPI with egl-46 PMID:30291162
- ref-2 (Zinc finger transcription factor ref-2): enables, IPI with pop-1 PMID:26073017
- hif-1 (Hypoxia-inducible factor 1;PAS domain-containing protein): enables, IPI with aha-1 PMID:19632181
- pmk-1 (Mitogen-activated protein kinase pmk-1): enables, IPI with atf-7 PMID:20369020
- daf-8 (Smad protein daf-8): enables, IPI with nhr-69 PMID:22359515

Further genes annotated to more specific terms (7):
hmp-2 hsp-90 mdt-15 nhr-6 snf-12 swsn-3 wrm-1
